Progressive flexion contractures
Homo sapiens, Human Phenotype Ontology gene annotations

Progressively worsening joint contractures.

Identifier: HP:0005876
Synonyms: Joint contractures, progressive
Parent terms: is a Flexion contracture

Genes with this phenotype in their diseases (7):
- ANTXR2 (ANTXR cell adhesion molecule 2): Juvenile hyaline fibromatosis (ORPHA:2028, occasional); hyaline fibromatosis syndrome (OMIM:228600)
- ESCO2 (establishment of sister chromatid cohesion N-acetyltransferase 2): Roberts syndrome (ORPHA:3103, occasional)
- GCH1 (GTP cyclohydrolase 1): Autosomal dominant dopa-responsive dystonia (ORPHA:98808, occasional)
- IMPDH2 (inosine monophosphate dehydrogenase 2): Autosomal dominant dopa-responsive dystonia (ORPHA:98808, occasional)
- MED12 (mediator complex subunit 12): FG syndrome type 1 (ORPHA:93932, occasional)
- NR4A2 (nuclear receptor subfamily 4 group A member 2): Autosomal dominant dopa-responsive dystonia (ORPHA:98808, occasional)
- SYT1 (synaptotagmin 1): Infantile hypotonia-oculomotor anomalies-hyperkinetic movements-developmental delay syndrome (ORPHA:522077, occasional)
